Organism: Rattus norvegicus
Source: miEAA, miRWalk GO mature

microRNAs (9):
rno-miR-124-3p, rno-miR-132-3p, rno-miR-190a-5p, rno-miR-21-5p, rno-miR-30a-5p, rno-miR-30c-5p, rno-miR-338-3p, rno-miR-383-5p, rno-miR-494-3p

microRNA set: GO0021542 dentate gyrus development
